Set: Social Stress
Species: Homo sapiens
Database: Harmonizome dataset DisGeNET Gene-Disease Associations
Description: disease cluster belonging to disease group psych (Genetic Association Database)
Link: https://www.disgenet.org/browser/0/1/0/C0871388
Set type: disease
Association: gene-disease associations curated from genetic association studies
Measurement: genetic association by data aggregation from genome-wide association and other genetic association studies

Genes (44):
- ADCY5 (adenylate cyclase 5)
- ALDH1A1 (aldehyde dehydrogenase 1 family member A1)
- AMY1A (amylase alpha 1A)
- AMY1B (amylase alpha 1B)
- AMY1C (amylase alpha 1C)
- BDNF (brain derived neurotrophic factor)
- C1QL1 (complement C1q like 1)
- CACNA1C (calcium voltage-gated channel subunit alpha1 C)
- CCNL1 (cyclin L1)
- CDCA7L (cell division cycle associated 7 like)
- CLDN5 (claudin 5)
- COMT (catechol-O-methyltransferase)
- CRH (corticotropin releasing hormone)
- CRHBP (corticotropin releasing hormone binding protein)
- CRHR1 (corticotropin releasing hormone receptor 1)
- CRP (C-reactive protein)
- FOSB (FosB proto-oncogene, AP-1 transcription factor subunit)
- GADD45B (growth arrest and DNA damage inducible beta)
- GPR35 (G protein-coupled receptor 35)
- GRIN2D (glutamate ionotropic receptor NMDA type subunit 2D)
- HCRT (hypocretin neuropeptide precursor)
- HDAC5 (histone deacetylase 5)
- HTR2C (5-hydroxytryptamine receptor 2C)
- IDO1 (indoleamine 2,3-dioxygenase 1)
- IL1B (interleukin 1 beta)
- IL6 (interleukin 6)
- KLF11 (KLF transcription factor 11)
- LINC02210-CRHR1 (LINC02210-CRHR1 readthrough)
- LRRK2 (leucine rich repeat kinase 2)
- MAOA (monoamine oxidase A)
- NLRP3 (NLR family pyrin domain containing 3)
- NPSR1 (neuropeptide S receptor 1)
- NR3C1 (nuclear receptor subfamily 3 group C member 1)
- NR3C2 (nuclear receptor subfamily 3 group C member 2)
- OXTR (oxytocin receptor)
- POMC (proopiomelanocortin)
- S100B (S100 calcium binding protein B)
- SKA2 (spindle and kinetochore associated complex subunit 2)
- SLC6A4 (solute carrier family 6 member 4)
- SRF (serum response factor)
- TNF (tumor necrosis factor)
- TRPM2 (transient receptor potential cation channel subfamily M member 2)
- TRPV1 (transient receptor potential cation channel subfamily V member 1)
- VEGFA (vascular endothelial growth factor A)
